Organism: Homo sapiens
Source: miEAA, NPInter mature

microRNAs (2):
hsa-miR-379-3p hsa-miR-3529-5p

microRNA set: AP000462.3
